gga-miR-3531-5p
Gallus gallus, miRDB v6.0

Method: targets predicted by MirTarget, scored from 50 to 100; a score above 80 is most likely real

Predicted targets, score 80 to 90 (43):
AP3D1, CELF4, SIRT4, HNRNPA3, SLC35F5, RNF145, RASGRP1, LY6E, KLF4, FRMD7, MARCHF4, VPS26A, RBM33, SUSD3, AMER3, PIAS1, TASP1, TRAF3, TRIM23, ST6GAL2, OSBPL3, TPRN, AP2B1, FRRS1, SCPEP1,
NTRK2, SAMD8, LOC101748456, UBE2H, PFN2, LHFPL6, FBXO8, ZNF608, TMEM161B, EDN1, TAB2, ARHGAP12, TRPM7, EGFR, TSPAN17, PACSIN3, TAF5L, KMT2C

Predicted targets, score 90 to 100 (17):
- ADAMTS1 (ADAM metallopeptidase with thrombospondin type 1 motif 1)
- CDK2AP1 (cyclin dependent kinase 2 associated protein 1)
- CORIN (corin, serine peptidase)
- DMRT3 (doublesex and mab-3 related transcription factor 3)
- EIF4G1 (eukaryotic translation initiation factor 4 gamma 1)
- FBN1 (fibrillin 1)
- KCNB2 (potassium voltage-gated channel subfamily B member 2)
- KLHL41 (kelch like family member 41)
- LOC419171 (family with sequence similarity 83, member D)
- MACC1 (MACC1, MET transcriptional regulator)
- NADK2 (NAD kinase 2, mitochondrial)
- PPP3R1 (protein phosphatase 3 regulatory subunit B, alpha)
- RTCB (RNA 2',3'-cyclic phosphate and 5'-OH ligase)
- SVOPL (SVOP like)
- TRIM67 (tripartite motif containing 67)
- UBOX5 (U-box domain containing 5)
- USP22 (ubiquitin specific peptidase 22)

Transcript models since retired from RefSeq, score 80 or more (66):
- XM_004935601
- XM_004936550
- XM_004937283
- XM_004937284
- XM_004938302
- XM_004941414
- XM_004941735
- XM_004942715
- XM_004942982
- XM_004949695
- XM_015276334
- XM_015277832
- XM_015277833
- XM_015278446
- XM_015278447
- XM_015278448
- XM_015281222
- XM_015281223
- XM_015281224
- XM_015281226
- XM_015281227
- XM_015281228
- XM_015281229
- XM_015281230
- XM_015281831
- XM_015281832
- XM_015281833
- XM_015281836
- XM_015281838
- XM_015282118
- XM_015282121
- XM_015282122
- XM_015282378
- XM_015283642
- XM_015284275
- XM_015285605
- XM_015286031
- XM_015286653
- XM_015286656
- XM_015287818
- XM_015287823
- XM_015289577
- XM_015289579
- XM_015289938
- XM_015290136
- XM_015290139
- XM_015290140
- XM_015290143
- XM_015290144
- XM_015290145
- XM_015290147
- XM_015290752
- XM_015291531
- XM_015291533
- XM_015291537
- XM_015291538
- XM_015292124
- XM_015293897
- XM_015294383
- XM_015296458
- XM_015298045
- XM_015298046
- XM_015298047
- XM_015298048
- XM_420878
- XM_426268
